Relations of Homo sapiens THOC2 in curated interaction databases, through Pathway Commons

THOC2 interacts with AATF (BioGRID) [PMID 31363146]; ACADSB (IntAct/BioGRID) [PMID 26496610]; ADAR (IntAct/BioGRID) [PMID 26496610]; ADARB1 (BioGRID) [PMID 32433965]; AKAP9 (IntAct/BioGRID) [PMID 26496610]; ALYREF (IntAct/BioGRID/HPRD) [PMID 11979277, 15998806, 17190602, 23222130, 23299939, 26496610 and 2 more]; APEX1 (BioGRID) [PMID 28986522, 34079125]; ASF1A (BioGRID) [PMID 34079125]; ATF1 (BioGRID) [PMID 29884807]; ATF2 (BIND) [PMID 15546613]; ATP6V0D1 (IntAct/BioGRID) [PMID 26496610]; BCL2L2 (BioGRID) [PMID 26496610]; BCL2L2-PABPN1 (BioGRID) [PMID 26496610]; BCLAF1 (IntAct/BioGRID) [PMID 26496610]; BIRC3 (BioGRID) [PMID 30948266]; BRD3 (BioGRID) [PMID 30554943]; BRD4 (BioGRID) [PMID 32416067]; BRD7 (BioGRID) [PMID 30940648]; BUD23 (BioGRID) [PMID 22939629]; C19orf47 (IntAct/BioGRID) [PMID 26496610]; CAMK2G (IntAct/BioGRID) [PMID 26496610]; CCDC9 (IntAct/BioGRID) [PMID 26496610]; CCNF (BioGRID) [PMID 36114006]; CCP110 (IntAct) [PMID 35709258]; CEP63 (IntAct) [PMID 31413325].
THOC2 interacts with CFTR (IntAct) [PMID 36012204]; CHTOP (IntAct/BioGRID) [PMID 23299939, 26496610]; CIC (BioGRID) [PMID 29844126]; CIT (BioGRID) [PMID 31586073]; COG1 (IntAct/BioGRID) [PMID 26496610]; CRIPT (IntAct/BioGRID) [PMID 26496610]; CRK (IntAct) [PMID 17474147]; CTCF (BIND) [PMID 15669143]; CTSL (BioGRID) [PMID 34709727]; CUL3 (BioGRID) [PMID 35563538]; CUL7 (BioGRID) [PMID 24711643]; DCPS (BioGRID) [PMID 29478914]; DDRGK1 (BioGRID) [PMID 32807901]; DDX23 (BioGRID) [PMID 34079125]; DDX39A (IntAct/BioGRID) [PMID 26496610]; DDX39B (IntAct/BioGRID/HPRD) [PMID 11979277, 15998806, 17190602, 22939629, 23222130, 26496610 and 3 more]; DDX41 (IntAct) [PMID 25920683]; DHX9 (IntAct/BioGRID) [PMID 26496610]; DMAC2L (IntAct/BioGRID) [PMID 26496610]; DOT1L (BioGRID) [PMID 35850772]; E2F1 (BIND) [PMID 11799066, 11799067]; E2F2 (BIND) [PMID 11799066]; E2F3 (BIND) [PMID 11799066]; E2F4 (BIND) [PMID 11799066, 11799067, 15525513, 15782160]; ECPAS (IntAct/BioGRID) [PMID 26496610].
THOC2 interacts with EED (BioGRID) [PMID 24457600]; EEIG2 (IntAct/BioGRID) [PMID 26496610]; EIF4A3 (IntAct/BioGRID) [PMID 26496610]; FANCD2 (BioGRID) [PMID 31180492]; FUS (BioGRID) [PMID 29884807]; FXR1 (IntAct/BioGRID) [PMID 26496610]; FYTTD1 (IntAct/BioGRID) [PMID 26496610]; GNAS (IntAct/BioGRID) [PMID 26496610]; GNPTAB (IntAct/BioGRID) [PMID 26496610]; GPALPP1 (IntAct/BioGRID) [PMID 26496610]; H3-3A (BIND) [PMID 15669143]; H3-3B (BIND) [PMID 15669143]; H4C1 (BioGRID) [PMID 30804502]; H4C11 (BioGRID) [PMID 30804502]; H4C12 (BioGRID) [PMID 30804502]; H4C13 (BioGRID) [PMID 30804502]; H4C14 (BioGRID) [PMID 30804502]; H4C15 (BioGRID) [PMID 30804502]; H4C16 (BioGRID) [PMID 30804502]; H4C2 (BioGRID) [PMID 30804502]; H4C3 (BioGRID) [PMID 30804502]; H4C4 (BioGRID) [PMID 30804502]; H4C5 (BioGRID) [PMID 30804502]; H4C6 (BioGRID) [PMID 30804502]; H4C8 (BioGRID) [PMID 30804502].
THOC2 interacts with H4C9 (BioGRID) [PMID 30804502]; HDLBP (BioGRID) [PMID 36244648]; HLCS (IntAct/BioGRID) [PMID 30021884]; JUN (BIND/IntAct) [PMID 15546613, 25609649]; KBTBD7 (IntAct/BioGRID) [PMID 26496610]; KDF1 (BioGRID) [PMID 32239614]; KIF1B (IntAct/BioGRID) [PMID 26496610]; KIF1C (IntAct/BioGRID) [PMID 26496610]; KIF20A (BioGRID) [PMID 31586073]; KIF23 (BioGRID) [PMID 31586073]; KMT2B (IntAct/BioGRID) [PMID 26496610]; KPNB1 (IntAct/BioGRID) [PMID 26496610]; KRT4 (IntAct/BioGRID) [PMID 26496610]; LGR4 (BioGRID) [PMID 24639526]; LMNB1 (BioGRID) [PMID 35271311]; LRRK2 (IntAct) [PMID 31046837]; LUZP4 (BioGRID) [PMID 25662211]; MAP2K1 (IntAct/BioGRID) [PMID 26496610]; MECOM (BioGRID) [PMID 30462309]; MED20 (IntAct/BioGRID) [PMID 25281560]; MED4 (IntAct/BioGRID) [PMID 25281560]; MEN1 (BioGRID) [PMID 35850772]; MOB1A (IntAct/BioGRID) [PMID 24255178]; MRPL12 (IntAct/BioGRID) [PMID 28514442, 33961781]; MRPL27 (IntAct/BioGRID) [PMID 26496610].
THOC2 interacts with MRPS27 (IntAct/BioGRID) [PMID 26496610]; MTMR3 (IntAct/BioGRID) [PMID 26496610]; MYC (BioGRID) [PMID 35013218, 36424410]; MYCN (BioGRID) [PMID 35013218]; NAA40 (BioGRID) [PMID 33916271]; NADSYN1 (IntAct/BioGRID) [PMID 30021884]; NCBP1 (IntAct/BioGRID) [PMID 17190602, 23222130, 32960270]; NCBP3 (IntAct/BioGRID) [PMID 26382858, 26496610, 32960270, 34079125]; NPM1 (IntAct/BioGRID) [PMID 30021884]; NR2C2 (BioGRID) [PMID 30463901]; NR5A1 (BioGRID) [PMID 17190602]; NTRK1 (BioGRID) [PMID 25921289]; NUPR1 (BioGRID) [PMID 32780723]; NXF1 (IntAct/BioGRID) [PMID 23299939, 35831314]; OBSL1 (BioGRID) [PMID 24711643]; ODF2 (IntAct) [PMID 35709258]; P2RY6 (IntAct/BioGRID) [PMID 30833792]; PABPN1 (IntAct) [PMID 26496610]; PDCD4 (BioGRID) [PMID 26344197]; PKMYT1 (IntAct/BioGRID) [PMID 26496610]; PLEKHA4 (BioGRID) [PMID 31091453]; PLEKHF2 (IntAct/BioGRID) [PMID 26496610]; POLDIP3 (IntAct/BioGRID) [PMID 26496610]; POLR2A (BIND) [PMID 15899964]; PPIE (BioGRID) [PMID 27684187].
THOC2 interacts with PRDM16 (BioGRID) [PMID 30462309]; PRKN (BioGRID) [PMID 35256949, 35509820]; PTBP3 (IntAct) [PMID 22575643]; PTEN (BioGRID) [PMID 31685992]; RAF1 (BioGRID) [PMID 36244648]; RAMAC (IntAct/BioGRID) [PMID 26496610]; RARA (BioGRID) [PMID 30021884]; RBBP8 (IntAct/BioGRID) [PMID 26496610]; RBL1 (BIND) [PMID 11799066]; RBL2 (BIND) [PMID 11799066, 15525513]; RIGI (BioGRID) [PMID 32513696]; RNASEH2B (IntAct/BioGRID) [PMID 26496610]; RNF2 (BioGRID) [PMID 24457600]; RNF4 (BioGRID) [PMID 29180619]; RPA1 (BioGRID) [PMID 24332808]; RPA2 (BioGRID) [PMID 24332808]; RPA3 (BioGRID) [PMID 24332808]; RPS21 (IntAct/BioGRID) [PMID 26496610]; RRP1B (IntAct) [PMID 20926688]; SARNP (IntAct/BioGRID) [PMID 26496610, 35831314]; SDF4 (IntAct/BioGRID) [PMID 26496610]; SF1 (IntAct) [PMID 26420826]; SIRT7 (BioGRID) [PMID 22586326]; SLC26A1 (HPRD) [PMID 11979277]; SLC4A2 (IntAct/BioGRID) [PMID 26496610].
THOC2 interacts with SLC6A9 (IntAct/BioGRID) [PMID 26496610]; SMAD4 (BioGRID) [PMID 17190602]; SNRNP70 (BioGRID) [PMID 29802200]; SNW1 (IntAct) [PMID 20467437]; STAU1 (BioGRID) [PMID 23125841, 30948266]; STIP1 (BioGRID) [PMID 33239621]; STX3 (IntAct/BioGRID) [PMID 26496610]; SURF4 (IntAct/BioGRID) [PMID 26496610]; SUZ12 (BioGRID) [PMID 24457600]; TAF1 (BIND) [PMID 15899964]; TAF15 (BioGRID) [PMID 29884807]; TBC1D8 (IntAct/BioGRID) [PMID 26496610]; TERF1 (IntAct/BioGRID) [PMID 26496610]; TERF2IP (BioGRID) [PMID 34079125]; THOC1 (IntAct/BioGRID/HPRD) [PMID 11979277, 15998806, 17190602, 19165146, 22939629, 23222130 and 5 more]; THOC3 (IntAct/BioGRID/HPRD) [PMID 11979277, 15998806, 17190602, 22939629, 23222130, 26344197 and 4 more]; THOC5 (IntAct/BioGRID) [PMID 15998806, 17190602, 19165146, 22939629, 23222130, 23299939 and 3 more]; THOC6 (IntAct/BioGRID) [PMID 15998806, 17190602, 19165146, 22939629, 26344197, 26496610]; THOC7 (IntAct/BioGRID) [PMID 15998806, 22939629, 23222130, 26344197, 26496610, 35831314]; THYN1 (BioGRID) [PMID 22939629]; TIPARP (BioGRID) [PMID 35439318]; TMEM131 (IntAct/BioGRID) [PMID 26496610]; TOP3B (IntAct/BioGRID) [PMID 26496610, 34709727]; TP53 (BioGRID) [PMID 32807901]; TP53BP1 (IntAct/BioGRID) [PMID 29656893].
THOC2 interacts with TPD52 (BioGRID) [PMID 26496610]; TPM1 (BioGRID) [PMID 22939629]; TRADD (IntAct/BioGRID) [PMID 30561431]; TRIM67 (BioGRID) [PMID 36215168]; TTC1 (BioGRID) [PMID 22939629]; UBE2O (BioGRID) [PMID 36273042]; UBE3C (BioGRID) [PMID 22939629]; UFL1 (BioGRID) [PMID 32807901]; USP7 (BioGRID) [PMID 26344197, 36243803]; UTRN (BioGRID) [PMID 22939629]; VCAM1 (IntAct/BioGRID) [PMID 19738201]; VIM (BioGRID) [PMID 22939629]; VIRMA (IntAct/BioGRID) [PMID 26496610, 29507755]; VPS53 (BioGRID) [PMID 22939629]; WDR90 (IntAct/BioGRID) [PMID 26496610]; XPO4 (BioGRID) [PMID 22939629]; XRCC6 (BioGRID) [PMID 30585729]; ZC3H11A (IntAct/BioGRID) [PMID 26496610, 35831314]; ZC3H14 (IntAct/BioGRID) [PMID 26496610]; ZC3H15 (BioGRID) [PMID 22939629]; ZC3H18 (BioGRID) [PMID 29298432]; ZCRB1 (BioGRID) [PMID 22939629]; ZMYM3 (BioGRID) [PMID 22939629]; ZNF346 (IntAct/BioGRID) [PMID 26496610]; ZRANB1 (BioGRID) [PMID 35944360].
THOC2 is in a complex with ACIN1 (CORUM) [PMID 12226669]; ALYREF (IntAct/CORUM) [PMID 12226669, 14681455, 15998806, 33191911]; AQR (CORUM) [PMID 12226669]; BCAS2 (CORUM) [PMID 12226669]; BUD13 (CORUM) [PMID 12226669]; BUD31 (CORUM) [PMID 12226669]; CACTIN (CORUM) [PMID 12226669]; CD2BP2 (CORUM) [PMID 12226669]; CDC40 (CORUM) [PMID 12226669]; CDC5L (CORUM) [PMID 12226669]; CDK12 (CORUM) [PMID 12226669]; CFAP20 (CORUM) [PMID 12226669]; CHTOP (IntAct) [PMID 14681455, 33191911]; CIRBP (CORUM) [PMID 12226669]; CPSF6 (CORUM) [PMID 12226669]; CRNKL1 (CORUM) [PMID 12226669]; CTNNBL1 (CORUM) [PMID 12226669]; CWC15 (CORUM) [PMID 12226669]; CWC22 (CORUM) [PMID 12226669]; DDX17 (CORUM) [PMID 12226669]; DDX23 (CORUM) [PMID 12226669]; DDX39A (IntAct) [PMID 14681455, 33191911]; DDX39B (IntAct/CORUM) [PMID 12226669, 14681455, 15998806, 33191911]; DDX3X (CORUM) [PMID 12226669]; DDX41 (CORUM) [PMID 12226669].
THOC2 is in a complex with DDX46 (CORUM) [PMID 12226669]; DDX5 (CORUM) [PMID 12226669]; DHX15 (CORUM) [PMID 12226669]; DHX16 (CORUM) [PMID 12226669]; DHX38 (CORUM) [PMID 12226669]; DHX8 (CORUM) [PMID 12226669]; DHX9 (CORUM) [PMID 12226669]; DNAJC8 (CORUM) [PMID 12226669]; EFTUD2 (CORUM) [PMID 12226669]; EIF4A3 (CORUM) [PMID 12226669]; ERH (IntAct) [PMID 14681455, 33191911]; ESS2 (CORUM) [PMID 12226669]; FYTTD1 (IntAct) [PMID 14681455, 33191911]; HTATSF1 (CORUM) [PMID 12226669]; IGF2BP3 (CORUM) [PMID 12226669]; IK (CORUM) [PMID 12226669]; ISY1 (CORUM) [PMID 12226669]; LSM2 (CORUM) [PMID 12226669]; LSM3 (CORUM) [PMID 12226669]; LSM4 (CORUM) [PMID 12226669]; LSM6 (CORUM) [PMID 12226669]; LSM7 (CORUM) [PMID 12226669]; LUC7L3 (CORUM) [PMID 12226669]; LUZP4 (IntAct) [PMID 14681455, 33191911]; MAGOH (CORUM) [PMID 12226669].
THOC2 is in a complex with MFAP1 (CORUM) [PMID 12226669]; MOV10 (CORUM) [PMID 12226669]; MTREX (CORUM) [PMID 12226669]; NCBP1 (CORUM) [PMID 12226669]; NCBP2 (CORUM) [PMID 12226669]; NCBP3 (IntAct) [PMID 14681455, 33191911]; NUDT21 (CORUM) [PMID 12226669]; PABPC1 (CORUM) [PMID 12226669]; PAXBP1 (CORUM) [PMID 12226669]; PLRG1 (CORUM) [PMID 12226669]; POLDIP3 (IntAct) [PMID 14681455, 33191911]; PPIE (CORUM) [PMID 12226669]; PPIH (CORUM) [PMID 12226669]; PPIL1 (CORUM) [PMID 12226669]; PPIL2 (CORUM) [PMID 12226669]; PPIL3 (CORUM) [PMID 12226669]; PPM1G (CORUM) [PMID 12226669]; PPWD1 (CORUM) [PMID 12226669]; PRP4K (CORUM) [PMID 12226669]; PRPF18 (CORUM) [PMID 12226669]; PRPF19 (CORUM) [PMID 12226669]; PRPF3 (CORUM) [PMID 12226669]; PRPF31 (CORUM) [PMID 12226669]; PRPF4 (CORUM) [PMID 12226669]; PRPF40A (CORUM) [PMID 12226669].
THOC2 is in a complex with PRPF6 (CORUM) [PMID 12226669]; PRPF8 (CORUM) [PMID 12226669]; PUF60 (CORUM) [PMID 12226669]; RBM15 (CORUM) [PMID 12226669]; RBM17 (CORUM) [PMID 12226669]; RBM22 (CORUM) [PMID 12226669]; RBM25 (CORUM) [PMID 12226669]; RBM39 (CORUM) [PMID 12226669]; RBM8A (CORUM) [PMID 12226669]; RNPS1 (CORUM) [PMID 12226669]; SARNP (IntAct) [PMID 14681455, 33191911]; SART1 (CORUM) [PMID 12226669]; SF1 (CORUM) [PMID 12226669]; SF3A1 (CORUM) [PMID 12226669]; SF3A2 (CORUM) [PMID 12226669]; SF3A3 (CORUM) [PMID 12226669]; SF3B1 (CORUM) [PMID 12226669]; SF3B2 (CORUM) [PMID 12226669]; SF3B3 (CORUM) [PMID 12226669]; SF3B4 (CORUM) [PMID 12226669]; SF3B6 (CORUM) [PMID 12226669]; SLU7 (CORUM) [PMID 12226669]; SMNDC1 (CORUM) [PMID 12226669]; SMU1 (CORUM) [PMID 12226669]; SNRNP200 (CORUM) [PMID 12226669].
THOC2 is in a complex with SNRNP27 (CORUM) [PMID 12226669]; SNRNP40 (CORUM) [PMID 12226669]; SNRNP70 (CORUM) [PMID 12226669]; SNRPA (CORUM) [PMID 12226669]; SNRPA1 (CORUM) [PMID 12226669]; SNRPB (CORUM) [PMID 12226669]; SNRPB2 (CORUM) [PMID 12226669]; SNRPC (CORUM) [PMID 12226669]; SNRPD1 (CORUM) [PMID 12226669]; SNRPD2 (CORUM) [PMID 12226669]; SNRPD3 (CORUM) [PMID 12226669]; SNRPE (CORUM) [PMID 12226669]; SNRPF (CORUM) [PMID 12226669]; SNRPG (CORUM) [PMID 12226669]; SNU13 (CORUM) [PMID 12226669]; SNW1 (CORUM) [PMID 12226669]; SPEN (CORUM) [PMID 12226669]; SRRM1 (CORUM) [PMID 12226669]; SRRM2 (CORUM) [PMID 12226669]; SRRT (CORUM) [PMID 12226669]; SRSF1 (CORUM) [PMID 12226669]; SRSF11 (CORUM) [PMID 12226669]; SRSF2 (CORUM) [PMID 12226669]; SRSF3 (CORUM) [PMID 12226669]; SRSF4 (CORUM) [PMID 12226669].
THOC2 is in a complex with SRSF5 (CORUM) [PMID 12226669]; SRSF6 (CORUM) [PMID 12226669]; SRSF7 (CORUM) [PMID 12226669]; SRSF9 (CORUM) [PMID 12226669]; SYF2 (CORUM) [PMID 12226669]; TCERG1 (CORUM) [PMID 12226669]; TFIP11 (CORUM) [PMID 12226669]; THOC1 (IntAct/CORUM) [PMID 12226669, 14681455, 15833825, 15998806, 33191911]; THOC3 (IntAct/CORUM) [PMID 12226669, 14681455, 15833825, 15998806, 33191911]; THOC5 (IntAct/CORUM) [PMID 12226669, 14681455, 15833825, 15998806, 33191911]; THOC6 (IntAct/CORUM) [PMID 12226669, 14681455, 15833825, 15998806, 33191911]; THOC7 (IntAct/CORUM) [PMID 12226669, 14681455, 15833825, 15998806, 33191911]; TRA2B (CORUM) [PMID 12226669]; TRIR (CORUM) [PMID 12226669]; TXNL4A (CORUM) [PMID 12226669]; U2AF1 (CORUM) [PMID 12226669]; U2AF2 (CORUM) [PMID 12226669]; U2SURP (CORUM) [PMID 12226669]; USP39 (CORUM) [PMID 12226669]; VIRMA (CORUM) [PMID 12226669]; WBP11 (CORUM) [PMID 12226669]; WTAP (CORUM) [PMID 12226669]; XAB2 (CORUM) [PMID 12226669]; ZC3H11A (IntAct) [PMID 14681455, 33191911]; ZNF207 (CORUM) [PMID 12226669].